Organism: Rattus norvegicus
Source: Gene Ontology annotations
Aspect: biological process
Evidence codes: IBA biological aspect of ancestor; ISO sequence orthology

Genes annotated directly (2):
- Klrc1 (killer cell lectin like receptor C1): involved in, ISO
- Clec12b (C-type lectin domain family 12, member B): involved in, IBA; ISO

GO term: natural killer cell inhibitory signaling pathway
The series of molecular signals initiated by an extracellular ligand binding to a receptor on the surface of a natural killer cell capable of inhibiting an immune effector process contributing to an immune response.
Identifier: GO:0002769
Synonyms: natural killer cell inhibitory signalling pathway; NK cell inhibitory signaling pathway
Parent terms: is a immune response-inhibiting cell surface receptor signaling pathway
